nuclear type mitochondrial complex I deficiency 22
Rattus norvegicus, Alliance of Genome Resources disease annotations

A nuclear type mitochondrial complex I deficiency that has material basis in homozygous or compound heterozygous mutation in the NDUFA10 gene on chromosome 2q37.3.

Identifier: DOID:0112069
Synonyms: MC1DN22; NDUFA10-related condition
Parent terms: is a autosomal recessive disease; is a nuclear type mitochondrial complex I deficiency
Evidence codes: IEA electronic annotation

Associated genes (2):
- Ndufa10 (NADH:ubiquinone oxidoreductase subunit A10): implicated via orthology, IEA based on ND-42 (Dme), NDUFA10 (Hsa)
- Ndufa10l1 (NADH dehydrogenase (ubiquinone) 1 alpha subcomplex 10-like 1): implicated via orthology, IEA based on ND-42 (Dme), NDUFA10 (Hsa)
